GO term: glomerular endothelium fenestra
Species: Homo sapiens
Database: Gene Ontology annotations
Description: A large plasma membrane-lined circular pore that perforates the flattened glomerular endothelium and, unlike those of other fenestrated capillaries, is not spanned by diaphragms; the density and size of glomerular fenestrae account, at least in part, for the high permeability of the glomerular capillary wall to water and small solutes.
Identifier: GO:0036053
Synonyms: GEnC fenestration; glomerular endothelial cell fenestration
Parent terms: is a pore complex
Aspect: cellular component
Evidence codes: ISS sequence or structural similarity

Genes annotated directly (1):
- CD34 (CD34 molecule): part of, ISS
